Organism: Schizosaccharomyces pombe
Source: PomBase single-locus phenotype annotations

Genes whose perturbation gives this phenotype (15):
- chp2 (heterochromatin (HP1) family chromodomain protein Chp2): chp2-H (partial_amino_acid_deletion, Not assayed or wild type, Electrophoretic mobility shift assay data) PMID:37400983; chp2-N(1-164) (partial_amino_acid_deletion, Not assayed or wild type, Electrophoretic mobility shift assay data) PMID:37400983; chp2-CSD (partial_amino_acid_deletion, Not assayed or wild type, Electrophoretic mobility shift assay data) PMID:37400983
- rad52 (DNA recombination mediator Rad52 (previously Rad22)): rad52-D240A,E241A (amino_acid_mutation, Not assayed or wild type, Electrophoretic mobility shift assay data) PMID:24186976
- sap1 (switch-activating protein Sap1): sap1-L174P (amino_acid_mutation, Not assayed or wild type, Other) PMID:8065904; sap1-K210M (amino_acid_mutation, Not assayed or wild type, Other) PMID:8065904; sap1-E50V (amino_acid_mutation, Not assayed or wild type, Other) PMID:8065904; 20 more
- ctp1 (CtIP family endonuclease): ctp1-C226A (amino_acid_mutation, Not assayed or wild type, gel electrophoresis) PMID:25580577; ctp1-R192A (amino_acid_mutation, Not assayed or wild type, gel electrophoresis) PMID:25580577; ctp1-C229A (amino_acid_mutation, Not assayed or wild type, gel electrophoresis) PMID:25580577; 11 more
- res1 (MBF transcription factor complex subunit Res1): res1-E56K (amino_acid_mutation, Not assayed or wild type, Electrophoretic mobility shift assay data) PMID:7739540
- lem2 (LEM domain nuclear inner membrane protein Heh1/Lem2): lem2-LEM60 (partial_amino_acid_deletion, Not assayed or wild type, Co-immunoprecipitation experiment) PMID:29292846; lem2-N (partial_amino_acid_deletion, Not assayed or wild type, Co-immunoprecipitation experiment) PMID:29292846
- rrn7 (RNA polymerase I general transcription initiation factor subunit Rrn7): rrn7-T67A (amino_acid_mutation, Not assayed or wild type, Western blot assay) PMID:25410910
- pcn1 (DNA polymerase delta processivity factor): pcn1-29 (amino_acid_mutation, Not assayed or wild type, Chromatography) PMID:10449724; pcn1-22 (amino_acid_mutation, Not assayed or wild type, Chromatography) PMID:10449724; pcn1-21 (amino_acid_mutation, Not assayed or wild type, Chromatography) PMID:10449724; 12 more
- mrc1 (claspin): mrc1-160-317 (partial_amino_acid_deletion, Not assayed or wild type, gel electrophoresis) PMID:15471884
- sfc2 (transcription factor TFIIIA): sfc2-G289H (amino_acid_mutation, Not assayed or wild type, Enzyme assay data) PMID:12888341; sfc2-deltaS (partial_amino_acid_deletion, Not assayed or wild type, Enzyme assay data) PMID:12888341; sfc2-deltaF10 (partial_amino_acid_deletion, Not assayed or wild type, Enzyme assay data) PMID:12888341; 2 more
- swi1 (replication fork protection complex subunit Swi1): swi1-E662K (amino_acid_mutation, Not assayed or wild type, gel electrophoresis) PMID:20924116
- cce1 (cruciform cutting endonuclease Cce1): cce1-D226N (amino_acid_mutation, Not assayed or wild type, gel electrophoresis) PMID:9837990
- gaf1 (DNA-binding transcription factor, nutrient sensing, zf-GATA-type Gaf1): gaf1(566-685) (partial_amino_acid_deletion, Not assayed or wild type, Electrophoretic mobility shift assay data) PMID:10438147
- rpn11 (proteasome regulatory particle lid subunit RPN11): rpn11+ (wild_type, Overexpression, Electrophoretic mobility shift assay data) PMID:7769002
- hsf1 (DNA-binding transcription factor Hsf1): hsf1delta411-504 (partial_amino_acid_deletion, Not assayed or wild type, Electrophoretic mobility shift assay data) PMID:10071222

Further genes annotated to more specific terms (17):
- abp2 (ARS-binding protein Abp2)
- atf1 (Atf-CREB family transcription factor Atf1)
- cdc2 (cyclin-dependent protein kinase Cdk1/Cdc2)
- cdc23 (MCM-associated protein Mcm10)
- csk1 (cyclin-dependent kinase-activating kinase Csk1)
- fkh2 (DNA-binding forkhead transcription factor Fkh2)
- map1 (DNA-binding transcription factor, MADS-box Map1)
- mbx1 (DNA-binding transcription factor, MADS-box Mbx1)
- mis4 (adherin Mis4)
- myh1 (DNA adenine glycosylase Myh1)
- pcf1 (histone H3-H4 chaperone, CAF assembly factor (CAF-1) complex subunit A Pcf1)
- pfh1 (DNA repair and recombination protein)
- pot1 (shelterin complex subunit Pot1)
- psf1 (GINS complex subunit Psf1)
- rad51 (RecA family recombinase RAD51)
- reb1 (RNA polymerase I transcription termination factor/ RNA polymerase II transcription factor Reb1)
- sep1 (DNA-binding forkhead transcription factor Sep1)

Phenotype: normal DNA binding
A molecular function phenotype in which occurrence of DNA binding by a gene product is normal (i.e. indistinguishable from wild type). The relevant gene product may be encoded by the mutated gene, or by a different gene.
Identifier: FYPO:0000655
Parent terms: is a DNA binding phenotype; is a normal molecular function
Child terms with annotated genes: normal DNA replication origin binding (2); normal single-stranded DNA binding (1); normal DNA binding at PCB (4); normal oxidized DNA binding (1); normal single-stranded telomeric DNA binding (1); normal DNA binding during cellular response to DNA damage (1); normal flap-structured DNA binding (1); normal G-quadruplex DNA binding (1); normal rDNA spacer replication fork barrier binding (1); normal transcription regulatory region sequence-specific DNA binding (2); normal double-stranded DNA binding (2); normal DNA binding at MCB (1)
